Cell type: Hematopoietic cell, Adipose tissue
Species: Homo sapiens
Database: CellMarker 2.0
Cell Ontology: CL:0000988
Papers: Endothelial-to-Mesenchymal Transition in Human Adipose Tissue Vasculature Alters the Particulate Secretome and Induces Endothelial Dysfunction. Arteriosclerosis, thrombosis, and vascular biology 2019 (PMID 31434495)
Tissue: Adipose tissue
Condition: normal

Marker genes (2):
- LRP1 (LDL receptor related protein 1): reported as CD91; experiment (PMID 31434495)
- PTPRC (protein tyrosine phosphatase receptor type C): reported as CD45; experiment (PMID 31434495)
